Disease: Heimler syndrome 2
Species: Mus musculus
Database: Alliance of Genome Resources disease annotations
Description: A peroxisomal biogenesis disorder that is characterized by sensorineural hearing loss, generalised enamel hypoplasia of the permanent dentition with normal primary dentition, and nail defects and has material basis in compound heterozygous mutation in the PEX6 gene on chromosome 6p21.
Identifier: DOID:0080624
Synonyms: HMLR2; PBD4C; peroxisomal biogenesis disorder 4C; peroxisome biogenesis disorder 4C
Parent terms: is a autosomal recessive disease; is a peroxisomal biogenesis disorder
Evidence codes: IEA electronic annotation

Associated genes (1):
- Pex6 (peroxisomal biogenesis factor 6): implicated via orthology, IEA based on PEX6 (Hsa)
